Organism: Mus musculus
Source: Mouse Genome Informatics, Mammalian Phenotype annotations of single-gene genotypes

Genes whose perturbation gives this phenotype (24):
- Ttbk2 (tau tubulin kinase 2): Ttbk2<tm1Dral>/Ttbk2<tm1Dral> PMID:30532139; Ttbk2<bby>/Ttbk2<tm1Dral> PMID:30532139
- Ppp1r35 (protein phosphatase 1, regulatory subunit 35): Ppp1r35<tm1.1(KOMP)Vlcg>/Ppp1r35<tm1.1(KOMP)Vlcg> PMID:32628936
- Cep20 (centrosomal protein 20): Cep20<tm1.1(KOMP)Vlcg>/Cep20<tm1.1(KOMP)Vlcg> PMID:33686659
- Ift122 (intraflagellar transport 122): Mbd4/Ift122<tm1Abc>/Mbd4/Ift122<tm1Abc> PMID:19000668
- Tctn1 (tectonic family member 1): Tctn1<Gt(KST296)Byg>/Tctn1<Gt(KST296)Byg> PMID:21725307
- Ift54 (intraflagellar transport 54): Traf3ip1<Gt(RRJ005)Byg>/Traf3ip1<Gt(RRJ005)Byg> PMID:21945076
- Tctn2 (tectonic family member 2): Tctn2<tm1.1Reit>/Tctn2<tm1.1Reit> PMID:21725307
- Clxn (calaxin): Clxn<tm1.1Osb>/Clxn<tm1.1Osb> PMID:31240264
- Ift38 (intraflagellar transport 38): Cluap1<tm1a(KOMP)Wtsi>/Cluap1<tm1a(KOMP)Wtsi> PMID:23351563; Cluap1<tm1.2Hmd>/Cluap1<tm1.2Hmd> PMID:23742838
- Ift46 (intraflagellar transport 46): Ift46<tm1Cnu>/Ift46<tm1Cnu> PMID:25722189
- Ift57 (intraflagellar transport 57): Ift57<tm1Dwni>/Ift57<tm1Dwni> PMID:17027958; Ift57<tm2Dwni>/Ift57<tm2Dwni> PMID:17027958
- Mbd4 (methyl-CpG binding domain protein 4): Mbd4/Ift122<tm1Abc>/Mbd4/Ift122<tm1Abc> PMID:19000668
- Kif3a (kinesin family member 3A): Kif3a<tm1Gsn>/Kif3a<tm1Gsn> PMID:10220415; Kif3a<tm1Noh>/Kif3a<tm1Noh> PMID:10330409
- Ift172 (intraflagellar transport 172): Ift172<wim>/Ift172<wim> PMID:14603322
- Dll1 (delta like canonical Notch ligand 1): Dll1<tm1Gos>/Dll1<tm1Gos> PMID:12441287
- Kif3b (kinesin family member 3B): Kif3b<tm1Noh>/Kif3b<tm1Noh> PMID:9865700
- Tmem67 (transmembrane protein 67): Tmem67<tm1Dgen>/Tmem67<tm1Dgen> PMID:23283079
- Cpap (centrosome assembly and centriole elongation protein): Cpap<tm1d(EUCOMM)Wtsi>/Cpap<tm1d(EUCOMM)Wtsi> PMID:24706806
- C2cd3 (C2 calcium-dependent domain containing 3): C2cd3<hty>/C2cd3<hty> PMID:19004860; C2cd3<Gt(AG0177)Wtsi>/C2cd3<Gt(AG0177)Wtsi> PMID:19004860
- Pibf1 (progesterone immunomodulatory binding factor 1): Pibf1<tm1.1(KOMP)Vlcg>/Pibf1<tm1.1(KOMP)Vlcg> PMID:34241634
- Dync2li1 (dynein cytoplasmic 2 light intermediate chain 1): Dync2li1<tm1Aar>/Dync2li1<tm1Aar> PMID:15371312
- 2700049A03Rik (RIKEN cDNA 2700049A03 gene): 2700049A03Rik<tm1.2Arte>/2700049A03Rik<tm1.2Arte> PMID:21750036
- Ift88 (intraflagellar transport 88): Ift88<tm1Rpw>/Ift88<tm1Rpw> PMID:10804177; Ift88<tm1.1Bky>/Ift88<tm1.1Bky> PMID:32702291
- Wdr35 (WD repeat domain 35): Wdr35<yeti>/Wdr35<yeti> PMID:21473986

Phenotype: absent embryonic cilia
absence of cilia on the cells of the embryonic node
Identifier: MP:0004132
Synonyms: absent embryonic ciliary; absent motile primary cilia; absent motile primary cilium; absent nodal cilium
Parent terms: is a abnormal motile primary cilium morphology
